Organism: Homo sapiens
Source: miEAA, GO Annotations indirect mature

microRNAs (6):
hsa-miR-16-5p hsa-miR-26a-5p hsa-miR-877-3p hsa-miR-615-3p hsa-miR-935 hsa-miR-21-5p

microRNA set: regulation of telomere capping (GO:1904353)
